# spinocerebellar ataxia 44

Organism: Rattus norvegicus
Source: Alliance of Genome Resources disease annotations
Evidence codes: IEA electronic annotation

An autosomal dominant cerebellar ataxia that has material basis in heterozygous mutation in the GRM1 gene on chromosome 6q24.

Associated genes (1):
- Grm1 (glutamate metabotropic receptor 1): implicated via orthology, IEA based on GRM1 (Hsa)

Identifier: DOID:0080286
Synonyms: SCA44
Parent terms: is a autosomal dominant cerebellar ataxia
